DNA synthesis involved in DNA repair (GO:0000731)
Drosophila melanogaster, FlyEnrichr library GO Biological Process GeneRIF Predicted zscore

Set type: genes predicted for the term from their co-expression with genes already linked to it

Genes (104):
mus101, chif, rno, l(3)mbt, BRWD3, enok, Polr2A, Ino80, DAAM, Tlk, mld, Bap170, Girdin, spd-2, asp, lola, ovo, Tsc1, G9a, Jarid2, Fs(2)Ket, bin3, psq, drosha, dx,
Hmr, btz, dco, east, polybromo, tral, dup, rig, msl-1, Mi-2, gwl, Sfmbt, Nup358, zld, srl, Pcl, Ubr3, Cenp-C, E(bx), Sec16, skd, RhoGEF2, hop, CycA, Sas-4,
lin, yem, woc, Rbf, mu2, nito, otu, retn, ADD1, ago, Bub1, mud, Scm, Nup153, hang, Top1, raptor, NSD, pps, smg, osa, Acf, Top2, CoRest, fs(1)h,
elg1, CycE, Ranbp21, H, tay, Rok, PolD1, mask, Kdm5, dom, Gug, Spt6, kis, rictor, cno, Mgtor, Brca2, Dcr-1, Tao, Taf4, Set8, wisp, mod(mdg4), mbt, Blm,
Topors, Su(z)12, Capr, slpr
